Organism: Homo sapiens
Source: miEAA, NPInter mature

microRNAs (1):
hsa-miR-92a-1-5p

microRNA set: GLTPD1
